# TG(18:2(9Z,12Z)/22:1(13Z)/18:3(9Z,12Z,15Z))

Organism: Homo sapiens
Source: Harmonizome dataset HMDB Metabolites of Enzymes
Set type: metabolite
Association: protein-metabolite associations by manual literature curation
Measurement: association by literature curation

Genes (34):
- MGLL (monoglyceride lipase)
- MOGAT3 (monoacylglycerol O-acyltransferase 3)
- APOA4 (apolipoprotein A4)
- APOA1 (apolipoprotein A1)
- LPL (lipoprotein lipase)
- PNPLA4 (patatin like domain 4, phospholipase and triacylglycerol lipase)
- PNLIPRP1 (pancreatic lipase related protein 1)
- APOB (apolipoprotein B)
- MOGAT2 (monoacylglycerol O-acyltransferase 2)
- CEL (carboxyl ester lipase)
- CPT1A (carnitine palmitoyltransferase 1A)
- CPT2 (carnitine palmitoyltransferase 2)
- APOE (apolipoprotein E)
- CETP (cholesteryl ester transfer protein)
- APOC3 (apolipoprotein C3)
- MOGAT1 (monoacylglycerol O-acyltransferase 1)
- APOA5 (apolipoprotein A5)
- CPT1B (carnitine palmitoyltransferase 1B)
- CES1 (carboxylesterase 1)
- LIPF (lipase F, gastric type)
- LIPE (lipase E, hormone sensitive type)
- DGAT2 (diacylglycerol O-acyltransferase 2)
- PNPLA3 (patatin like domain 3, 1-acylglycerol-3-phosphate O-acyltransferase)
- SLC27A1 (solute carrier family 27 member 1)
- LIPG (lipase G, endothelial type)
- PNLIPRP2 (pancreatic lipase related protein 2 (gene/pseudogene))
- P4HB (prolyl 4-hydroxylase subunit beta)
- PNLIP (pancreatic lipase)
- DGAT1 (diacylglycerol O-acyltransferase 1)
- PLB1 (phospholipase B1)
- CD36 (CD36 molecule (CD36 blood group))
- LIPA (lipase A, lysosomal acid type)
- LIPC (lipase C, hepatic type)
- MTTP (microsomal triglyceride transfer protein)

Link: http://www.hmdb.ca/metabolites/HMDB52599
